Organism: Homo sapiens
Source: DSigDB
Evidence: PubChem bioassay activity

Targets (26):
- ABHD5 (abhydrolase domain containing 5, lysophosphatidic acid acyltransferase)
- AR (androgen receptor): Potency 27.306 uM
- BAZ2B (bromodomain adjacent to zinc finger domain 2B): Potency 50.1187 uM
- CACNA1B (calcium voltage-gated channel subunit alpha1 B): IC50 12.2 uM
- CYP19A1 (cytochrome P450 family 19 subfamily A member 1): Potency 30.6379 uM
- EHMT2 (euchromatic histone lysine methyltransferase 2): Potency 1.7783 uM
- HNF4A (hepatocyte nuclear factor 4 alpha)
- HSPB1 (heat shock protein family B (small) member 1): Ratio Potency (uM) 54.941 uM
- IL1B (interleukin 1 beta)
- KAT2A (lysine acetyltransferase 2A): Potency 8.9125 uM
- KCNJ1 (potassium inwardly rectifying channel subfamily J member 1)
- KCNQ1 (potassium voltage-gated channel subfamily Q member 1)
- MAPT (microtubule associated protein tau): Potency 11.2202 uM; Potency 25.1189 uM
- NFE2L2 (NFE2 like bZIP transcription factor 2): Potency 27.306 uM
- NR1H4 (nuclear receptor subfamily 1 group H member 4): Potency 44.6684 uM
- NR2E3 (nuclear receptor subfamily 2 group E member 3)
- PLIN5 (perilipin 5)
- PLK1 (polo like kinase 1): Potency 5.3233 uM
- POLI (DNA polymerase iota): Potency 25.1189 uM
- PRMT1 (protein arginine methyltransferase 1)
- RXRA (retinoid X receptor alpha): Potency 19.9526 uM
- S1PR4 (sphingosine-1-phosphate receptor 4)
- SMARCA2 (SWI/SNF related BAF chromatin remodeling complex subunit ATPase 2)
- TDP1 (tyrosyl-DNA phosphodiesterase 1): Potency 0.6513 uM; Potency 1.2995 uM
- THRB (thyroid hormone receptor beta): Potency 15.8489 uM
- WRN (WRN RecQ like helicase): Potency 31.6228 uM

Compound: 1,2-Benzisothiazol-3(2H)-one
